Organism: Homo sapiens
Source: Enrichr library Rare Diseases GeneRIF Gene Lists
Set type: genes associated with a disease
Resource: https://www.ncbi.nlm.nih.gov/gene/about-generif

Genes (38):
- ACE (angiotensin I converting enzyme)
- ANK2 (ankyrin 2)
- CACNA1C (calcium voltage-gated channel subunit alpha1 C)
- CACNA2D1 (calcium voltage-gated channel auxiliary subunit alpha2delta 1)
- CACNB2 (calcium voltage-gated channel auxiliary subunit beta 2)
- CALM1 (calmodulin 1)
- CASQ2 (calsequestrin 2)
- DES (desmin)
- DMD (dystrophin)
- DPP6 (dipeptidyl peptidase like 6)
- DSC2 (desmocollin 2)
- DSG2 (desmoglein 2)
- DSP (desmoplakin)
- JUP (junction plakoglobin)
- KCNE1 (potassium voltage-gated channel subfamily E regulatory subunit 1)
- KCNE2 (potassium voltage-gated channel subfamily E regulatory subunit 2)
- KCNH2 (potassium voltage-gated channel subfamily H member 2)
- KCNJ2 (potassium inwardly rectifying channel subfamily J member 2)
- KCNJ8 (potassium inwardly rectifying channel subfamily J member 8)
- KCNQ1 (potassium voltage-gated channel subfamily Q member 1)
- LMNA (lamin A/C)
- MMP3 (matrix metallopeptidase 3)
- MYBPC2 (myosin binding protein C2)
- NKX2-5 (NK2 homeobox 5)
- PICALM (phosphatidylinositol binding clathrin assembly protein)
- PKP2 (plakophilin 2)
- PLN (phospholamban)
- PRKAG2 (protein kinase AMP-activated non-catalytic subunit gamma 2)
- RRAD (RRAD, Ras related glycolysis inhibitor and calcium channel regulator)
- RYR1 (ryanodine receptor 1)
- RYR2 (ryanodine receptor 2)
- SCN5A (sodium voltage-gated channel alpha subunit 5)
- ST2 (suppression of tumorigenicity 2)
- STK11 (serine/threonine kinase 11)
- TECRL (trans-2,3-enoyl-CoA reductase like)
- TMEM43 (transmembrane protein 43)
- TNNI3K (TNNI3 interacting kinase)
- TRDN (triadin)

Gene list: Familial ventricular tachycardia
